microRNA set: androgen receptor signaling pathway (GO:0030521)
Species: Rattus norvegicus
Database: miEAA, GO Annotations indirect mature

microRNAs (6):
rno-miR-141-3p, rno-miR-133a-5p, rno-miR-1-3p, rno-miR-206-3p, rno-miR-290, rno-miR-320-3p
